Organism: Saccharomyces cerevisiae S288C
Source: Alliance of Genome Resources disease annotations
Evidence codes: IEA electronic annotation

Associated genes (1):
- NPL6 (Npl6p): implicated via orthology, IEA based on SUZ12 (Hsa)

Disease: renal Wilms' tumor
Identifier: DOID:5176
Synonyms: kidney Wilms tumor; nonanaplastic renal Wilm's tumor; nonanaplastic renal Wilm's tumour; nonanaplastic renal Wilms tumor; renal Wilms' tumour
Parent terms: is a nephroblastoma
